# myopathy, lactic acidosis, and sideroblastic anemia

Organism: Homo sapiens
Source: GenCC gene-disease validity submissions

Genes (2):
- YARS2 (tyrosyl-tRNA synthetase 2): supportive (autosomal recessive, Orphanet) PMID:20598274 PMID:22504945
- PUS1 (pseudouridine synthase 1): supportive (autosomal recessive, Orphanet) PMID:21686963

Identifier: MONDO:0000863
